GO0006767 water soluble vitamin metabolic process
Homo sapiens, miEAA, miRWalk GO mature

microRNAs (68):
hsa-miR-1262, hsa-miR-32-5p, hsa-miR-877-3p, hsa-let-7a-5p, hsa-miR-92a-3p, hsa-miR-497-5p, hsa-miR-18a-5p, hsa-miR-320a-3p, hsa-miR-2110, hsa-miR-197-3p, hsa-miR-326, hsa-miR-106b-5p, hsa-miR-324-3p, hsa-miR-484, hsa-miR-877-5p, hsa-miR-10b-5p, hsa-miR-222-3p, hsa-miR-122-5p, hsa-miR-155-5p, hsa-miR-760, hsa-miR-615-3p, hsa-miR-27b-3p, hsa-miR-149-5p, hsa-miR-23b-3p, hsa-miR-125b-5p,
hsa-let-7c-3p, hsa-miR-193b-3p, hsa-miR-320b, hsa-miR-192-5p, hsa-miR-24-3p, hsa-miR-30a-5p, hsa-miR-26a-5p, hsa-miR-130b-5p, hsa-miR-196b-5p, hsa-miR-324-5p, hsa-miR-124-3p, hsa-miR-9-5p, hsa-miR-1303, hsa-miR-1226-3p, hsa-miR-148a-3p, hsa-miR-17-3p, hsa-miR-186-5p, hsa-miR-92b-3p, hsa-miR-335-5p, hsa-miR-375-3p, hsa-miR-423-3p, hsa-miR-26b-5p, hsa-miR-425-5p, hsa-miR-331-3p, hsa-miR-18a-3p,
hsa-miR-98-5p, hsa-miR-215-5p, hsa-miR-132-3p, hsa-miR-378a-3p, hsa-miR-93-5p, hsa-miR-34a-5p, hsa-miR-744-5p, hsa-miR-195-5p, hsa-miR-15a-5p, hsa-miR-17-5p, hsa-miR-1268a, hsa-miR-10a-5p, hsa-miR-7-5p, hsa-miR-16-5p, hsa-let-7b-5p, hsa-miR-942-5p, hsa-miR-183-5p, hsa-miR-103a-3p
